Transcription factor: Setdb1 (SET domain, bifurcated 1) (part 2 of 3)
Species: Mus musculus
Database: TFLink, small- and large-scale evidence

Targets, continued:
Dock2, Mia3, Mier1, Gm266, Tmem201, Lims1, Mcrs1, Snx18, Sec13, Pxdc1, Foxb1, Trmt5, Nosip, Azi2, Sf3b4, Son, Polr2a, Ift80, Ppie, Psd3, Klhl12, Cd6, Man2a2, Ntaq1, Slc45a4,
Birc5, Dpp9, Etv3, Plekha2, Eaf1, Ripk1, Hps5, Pramel12, Lmo2, Znfx1, Ppp1r14a, Pym1, Chn2, Kcmf1, Disp1, Mief1, Slu7, Nav2, Tbkbp1, Pgam5, Nif3l1, Iqch, Oser1, Ankrd16, Puf60,
Xrcc4, Ttpa, Lhx2, Aga, Ino80d, Sft2d1, 5730522E02Rik, Pdxp, Dis3l, Mphosph10, Slc30a1, Crbn, Tns3, Sugp2, Zfp365, Bsn, Hormad2, Cbx8, Zfp568, Tmem214, Mapk6, Selenof, Gin1, Brpf3, Zfp94,
Hace1, Fam222a, Col15a1, Gmppb, Rpl7l1, Zfp605, Ppig, Insig2, Hemk1, Pias1, Rab23, Atxn7l3, Scamp4, Cd48, Ddo, Gins4, Cacna1g, Tmem100, Mdh1b, Eya3, Vps9d1, D2hgdh, Smim19, Prss43, Lypla1,
Svil, Shmt1, Il18rap, Cpeb3, Retreg2, Nsd3, Rpl26, Trim24, Gli3, Zfp704, Rnf10, Coro7, Fbxo30, Lmbrd1, Wbp2, Ptpdc1, Zfp558, Cpsf3, Btbd16, Rmnd5b, Dhx29, Ulk2, Hspa9, Vsig10l2, Rab11b,
Hoxc9, Slamf1, Alg10, Prps1l3, Zswim8, Glb1, Csf2rb2, Tecpr1, Immp1l, Sypl1, Gchfr, Tnrc6c, Rpl30, Pinx1, Cdkn2aip, Unc45a, Htra2, Ccdc73, Pygl, Bnip1, Rfc2, Lyg1, Git1, Sco2, Mboat7,
Akr1b1, Ncaph2, Ndufa5, Chka, Rpl29, Mcts2, Mrpl58, Ccdc171, Gm5617, Gpr180, Brca2, Rexo5, Zzef1, Zcchc10, Trgv6, Slc4a2, Dffb, C1galt1, Gpr27, Trnt1, Zfp866, Oxld1, Fam185a, Arf3, Ttc39b,
Ndufs3, Dnm1, Gm10719, Ranbp3, Ablim1, Fam131b, Dhcr24, 4930524J08Rik, Gstz1, Nubp2, Yipf2, Gli2, Leprot, Pnpla2, Fgfr3, Carm1, Nop14, Col2a1, Aig1, Selenoi, Fnbp1l, Sgms1, Pate14, Ep300, Azin1,
Mtnd4l, Cfdp1, Hnrnpdl, Lyrm2, Tgs1, Plcd3, Sptlc2, Adgrv1, Map4k2, Zfp608, Mul1, Pdcd1, Ccno, Cln6, Sapcd2, Guk1, Zfp384, Trim39, Cmip, Mgat5, Colgalt1, Rps29, Tasor2, Dnajb3, Cd22,
Pkdcc, Hs3st3b1, Pros1, Taf7l2, Pdp1, Pde10a, Ppil2, Lta, Qrfprl, Bglap3, Fuz, Prpf4b, Ccdc117, Rps19, Lrrc47, Ring1, Galk2, Mrpl1, Tifab, Psme3ip1, Clcc1, Vwc2, Dnajb4, Fpgs, Nat8f2,
Focad, Ccl25, Mphosph9, Tmem9b, Exosc4, Ube4b, Dnah10, Mtbp, Hnrnpf, Chaf1a, Mdm4, Rwdd3, Nsd2, Pacs1, Krtcap2, Abhd8, Cntrob, Dusp1, Catsperg1, Arhgap10, Psmg1, Tlk2, Cs, Sorbs3, Cd300lg,
Gtf2a2, Zbtb6, Egln1, Fgd5, Rab26, Coq4, Pdzd8, Ighj1, Add3, Prrg1, Anapc16, Plac8, 2310022A10Rik, Gadd45gip1, H2ac8, Rnf157, Syde2, Fgfr2, Jazf1, Polr1h, Coxfa4, Exd2, Cbln3, 2810408A11Rik, Tcf4,
Rimklb, Zfp61, Zfp560, Sil1, Ndufs4, Zfp563, H2ac22, Kbtbd6, Wdr31, Ddx24, Birc3, Zfyve19, Map3k4, Nr2f1, Naa60, Mettl25b, Slc35f1, Pdcd10, Gbp9, Mrtfa, Prox1, Hnrnpd, Gm11042, Nup133, Gm49342,
Tnfaip1, Zfp473, Tbc1d22a, AU040320, Nipsnap3b, P4ha2, Invs, Aldh5a1, Tnni1, Fgd6, Lsm11, Vdac1, Snx11, Ndc80, Prdm2, Sprtn, Hmbox1, Pcbp2, Nadk, Bcorl1, Rbm45, Rpl23, Vapa, Mrm3, Rcbtb2,
Actr10, Gcdh, Dnajc7, Ago4, Cnp, Ap4b1, Myo1h, Dph1, Cacna1a, Hectd3, Kctd19, Tars1, Gpr155, Rnf6, Tspear, Nsmce1, U2af1l4, Spred2, Hsph1, Rabl6, Sema6a, Kctd20, Zfp652, Atp8b4, Skap2,
Nr2f6, Pds5b, Pdcd11, Mfap1b, Nim1k, Pacc1, Tacc3, Eif2s3x, Meioc, Sec16b, Syce1, Mdk, Erap1, Rps3a1, Fuca1, Otud4, Stat6, Gbp6, Zfp114, Prkar2b, Sema3b, Pex16, Catsper1, Nipsnap2, Dpagt1,
Selenov, Cep250, 1500011B03Rik, Gtf3c5, Lrrc36, Vps36, Mid1, Lipt1, Zfp202, Etnk1, Fxyd6, Snw1, Phldb2, Exosc1, Pfas, Spef1, Nr5a2, Trim67, Cd300lf, Skic8, Smg8, Eomes, Fmc1, Tomm5, Bloc1s6,
Slc38a9, Nbn, Ccdc136, Ptpn14, Slx4, Cdc42se2, Capza2, Eif4a3, Kcnt2, Duxf4, Gpr146, Chd9, Fbp1, Zp1, Vps25, Ajuba, Rad23a, Acad11, Aasdhppt, Pold3, N4bp2, Spag7, Rrm1, Coq2, Polrmt,
Ifnk, Slc25a31, Tprkb, Ddx54, Hmox2, Surf1, Zcchc8, Nrdc, Tedc1, Lypla2, Tmbim6, Mtx1, Gkn1, Dera, Fbxo45, 1700018B08Rik, Def8, Lgals3, Ppp3ca, Spns1, Sycp1, Lztfl1, Dhps, Scpep1, Wars1,
Tyrobp, Cyp17a1, Tmem184a, Emp1, Parn, Fam193a, Slc14a1, Ddhd1, Pea15a, Ifit1bl2, Cdca4, Ctu2, Prpf38b, Nsdhl, Tnnt1, Kdm1a, Ndufaf8, Ddb1, Pggt1b, Ppm1e, Trib1, Il4i1, Oxct1, Trib2, Ifi206,
Ppp4r3b, Zbtb39, Mrm2, Fam216a, Tbx19, Usp50, Xiap, Arpc5, Mtf1, Anapc10, Pank3, Ybx2, Gtse1, Ap2b1, Ccnl2, Ppp4r1, Hlcs, Ripk3, Actr8, Gorasp2, Mapk11, Oaz1, Depdc1a, Slc35a4, Cltc,
Nubpl, Rngtt, Pafah1b2, Fgr, Ggt1, Carf, Usp36, Gls, Hycc2, Cep70, Ccnt1, Parg, Kctd7, Phtf1, Ccdc71l, Dusp14, Rbm3, Nipsnap1, Ppp1r3f, Csnk1g2, Fezf1, Rnf168, Pik3cg, Eef1e1, Adh5,
Utp3, Rida, Krtap12-1, Tbx3, Slc35c1, Kcnj15, Acss2, Nol8, Mtfr1, Gfod1, Ap2m1, Lpp, Evpl, Ripply2, Serbp1, Spg11, Ppp2r2d, Reep5, Mastl, Zfp661, Tbc1d17, Plpp6, Rassf9, Hcfc2, Sumo2,
Zbtb1, Rrp1b, Mpped2, Ttll12, Tti1, Irf2bpl, Trio, Gpank1, Gm20517, Fra10ac1, Gm10801, Nup210, Thoc2, Ppp1r12c, Or2c1, Wdr70, Glrx2, Enpp4, Izumo1r, Kpna4, Bmp6, Col6a6, BC025920, Dync1h1, Dgki,
Rcn3, Psen2, Dhx15, Cyth3, Ddx52, Mmachc, Wdr24, Psmd12, Ascc1, Naa30, Sgce, Acer2, Sec22c, Egr1, Knstrn, Ighj2, Dclk2, Ndufaf7, Fdx1, Mkrn3, Ormdl3, Slc17a5, Snx19, Dab2ip, Plk3,
Myo1d, Arpc1a, Maco1, Gm10778, Nudt13, Rpl37a, Reep2, Cox5b-ps, Stard4, Man2c1, Henmt1, Nlrx1, Elp6, Rcc2, Mcoln3, Zfp810, Ap3s1, Fyn, Mc5r, Dennd11, Zmynd8, Osbpl2, Chrac1, 2010315B03Rik, Slc47a1,
Zfp598, Frmd5, Exo5, Cenpw, Klhl24, Gm19684, Zfp62, Cfap206, Vsig10, 2610021A01Rik, Cnpy2, Nrros, Rhog, 4930519P11Rik, Tor1aip2, Rbck1, Nsl1, Ddt, Ube2v1, Cpsf7, Pitx1, Ccdc50, Gimap6, Podxl2, Uspl1,
Pip4k2c, Zfp493, Tnfrsf11a, Gskip, Vps33a, Wdr83, Scamp5, Hspd1, Cyb561a3, Ptprs, Asic2, Asb10, Septin9, Bclaf3, Sh3bp5, Tmem260, Ttc7, Paics, Cerkl, Josd1, Tmem230, Slc60a2b, Hnrnpm, Pet100, Acad9,
Cyp11a1, Wdr12, Lrriq3, Brf1, Abce1, Tenm2, Zbtb17, Wiz, Wdr76, Mrps17, Sema3g, Ccdc157, H3c1, Thada, Mapk14, Kctd12, Polr1g, Il10rb, Rbp7, Taldo1, Rcn2, Dbil5, Taf1a, Rasa4, Wipf2,
Rad9a, Cdk1, Ccdc88c, Usp47, Ganc, Tmcc1, Pcnp, Cdk8, Clcn1, Cd79a, Ccdc138, Ppil3, Wipi2, Zfp574, Syngap1, Zfp24, Khdc4, Huwe1, Kdg4, Nemp2, Ube2q2, Eef1akmt4, Cideb, Rbm7, Phkb,
Nrm, Zfp821, Mipol1, Myom3, Poc1a, Zbtb44, Dnajb6, Nktr, Cyp46a1, Dcaf11, Xpo6, Cc2d1a, Trp53rkb, Slc29a2, 1700001J03Rik, Slc52a2, Nrde2, Csrp2, Tmed5, Ptdss2, Exo1, Ncoa7, Echdc3, Plekha4, Zfp423,
Gm42906, Dpy19l3, Inpp4b, Ciao2b, Ccnb1ip1, Sephs1, Rtn4rl2, Phospho2, Kpna6, Usp43, Plekhh1, Bcs1l, Haus2, Gpatch8, Sowahc, Vps72, Ccdc134, Clec4g, Prkca, Ankib1, Ubfd1, Ubap2l, Pop5, Dmac2l, Fryl,
Rasal2, Trappc5, Whrn, Ndufa9, Yes1, Camsap2, Spaca3, Large2, Twf1, Ubp1, Traf6, Lrrk1, Txnrd3, Tm7sf3, Slc35b3, St3gal2, Tsr1, Sdf2l1, Sf3b3, Dele1, Lyar, Mnx1, Pals1, Ribc2, Smim7,
Ndfip2, Polr3c, Lgr5, Nlrc3, Ireb2, Wapl, Xrra1, Plekhg4, Trabd, Zmynd19, Mlh1, Prdm13, Arhgap27, Fbxl19, Gm9776, Usp45, Sphk1, Prorsd1, Sqle, Mcm8, Fcgr2b, Ino80e, Mtif2, Cbarp, Rab12,
Rbbp9, Srp68, Slc25a39, Med4, Six1, Kat6a, Zbtb49, Or6x1, Pgap2, Setd1b, Spats2, Ccm2, Clpp, Mcph1, Foxm1, Ints13, Ndufc1, Lmna, Asb7, Erg, Lrp12, Atp6v1h, Glg1, Golm2, Kifc1,
Fam204a, Igf2bp3, Mfap1a, Rpgrip1, Arf1, Anp32b, Gm21992, Nom1, Pxylp1, Smc6, Gm21149, Tmem135, Ndufb3, Atg101, Mllt11, Lrif1, Mettl27, Vmp1, 2610008E11Rik, Spice1, Rbm12, Natd1, Mlf2, Mmp17, Cep63,
Gpn3, Cpne4, Acbd5, Aamdc, Anapc13, Lima1, Itih5, Trub2, Fli1, Dab1, Hist1h2ap, Zfp944, Kiaa0895, Vpreb1a, Cradd, Tzmp1, Cdc50a, Man2b2, Wnt10b, Gstp1, Gtf2h3, Mettl25, Zfp54, Gad1, Rragb,
Gps2, Dus2, Rab6a, Med22, Men1, Isg20, Pbx3, Rrn3, Usp3, Ehd4, Zfp788, Spata3, Pik3ip1, Cfl1, Magohb, Erlec1, H2bc18, Tatdn2, Tusc2, Cct4, Dclre1a, Cog4, Mtmr12, Nmbr, Riok3,
Ormdl2, Ddb2, Bms1, Oxsm, Fbxl6, Cdca3, Psma5, Plxnc1, Txlna, Trim56, Ascl4, Dis3l2, Pgd, Wdcp, Arfgap2, Cmtr1, Mrpl57, Laptm5, Or11m3, Ache, Il9r, Llph, Ccdc9, Ifi214, Adamts6,
Cwc15, Brd9, Mff, Smarcad1, Exosc7, Tmem94, Klhl21, Trav14-2, Mrpl30, Ccdc126, 9130230L23Rik, Itgb2, Spata22, Gramd1c, Hspe1, Elk3, Rnf44, Triap1, Fpgt, Cxcl3, Snhg11, Six2, Cxcl12, Vcf1, H2ac25,
Nf1, Shisa5, H60b, Zfp385b, Rgs20, Jaml, Pex14, Mims1, Adar, Chst3, Nup58, Trpc4ap, Proser2, Sde2, Zbtb25, Nanp, Letm1, Clcn3, Lrch3, Nedd8, Cmah, Tcap, Tec, B4galnt1, Pcbd2,
Ptcd2, Slc25a48, Tbc1d2, Fam3c, Psat1, Cox19, Gphn, Atp6v1g2, Spint1, Gdpd1, Dyrk1a, Shc1, Marveld3, Lsm6, Nob1, Edc4, Suds3, Arpp21, Cops9, Depdc1b, Ogfr, Eif1ad, Gm20458, Mettl14, Mrps2,
Nsmce2, Rasgrf1, Lats2, Sox21, Raly, Orai3, Usf1, Tmem177, Rap1gds1, Entpd5, Znrf1, Psme4, Map1lc3a, Edaradd, Fgd2, Abat, Safb2, Zkscan17, Zc3h3, Atp6v0a2, Sycp3, Nck2, Cacnb3, Brf2, Mcmbp,
Pih1d1, Qdpr, Blcap, Sugct, Fam184a, Anapc1, Hsp90aa1, Pgk1, Stk38l, Apbb3, Pdlim7, H2ac23, Gmpr, Hbp1, Cenpb, Exosc3, Coa5, Psap, Cdh4, Mecr, Hspa4, Rex1bd, Zfp740, Rsl1d1, Fam111a,
Ecrg4, Dhrs7b, Tor1aip1, Mrps10, Xrcc2, Rpl21, Nsg2, Pex3, Derl2, Dnajb9, Cars2, Clptm1l, Ift46, Phf3, Mpz, Vmn1r4, Ercc4, Tbce, Ddias, Oscp1, Letmd1, Btbd19, Atpaf1, Vps8, Ttc24,
Atraid, Cyb561, Ankmy2, Atp2b1, Cdkn2a, Arhgap11a, Polg2, Rbbp4, Ighv8-5, Ptp4a1, Jag2, Rbm4b, Itm2b, Lrwd1, Nt5m, Gmpr2, Srsf10, Runx2, Lrp6, Ctdp1, Trdmt1, Pdgfa, Ccdc88b, Epm2a, Nck1,
Bcl7b, Insig1, 2310057M21Rik, Mcat, Glis2, Tmem147, Peak1, Kif13a, Rhoq, Nadk2, Ubiad1, Arl5c, Tpp2, Zfp28, Polr1d, Cerk, Slc12a2, Cryz, Ube2q1, Ndufs2, Slbp, Tor4a, Tbc1d22b, Atxn2l, Cpa2,
Eps8, Coro2b, Rnf216, Sar1b, Bloc1s1, Qtrt2, Fcho2, Gosr1, Acin1, Rsbn1, Anxa3, Zkscan4, Lats1, Hacd2, Ap3m1, Nutf2, Gata3un, Dhrs1, Slc25a22, Dolk, Tbrg1, Ddx39a, Vcl, Slc37a1, Zfp189,
Cabp1, Cdk17, Rab32, Ubxn2b, Yeats2, Nicn1, Tmem98, Nceh1, Cherp, Mgat3, Dnajb2, Osbpl10, Mast2, Slc35b4, Radil, Cdh23, Sesn1, Crybg2, 3110082J24Rik, Fgfr4, St8sia4, Sdc4, Scrn3, Tbc1d9b, Tmem175,
Ythdf1, Rnase12, Zc3h12b, Palld, Naga, Heatr6, Alg9, Olfml3, Specc1, Tspan5, Tubgcp4, Zfp942, Nufip1, Cfb, Med16, Gm9949, Gatb, Rps27l, Mrs2, Ube3d, G3bp2, Pot1b, Cox7b, Mfsd8, Bzw1,
Stau1, Ppt2, Cycs, Wdr36, Nlrp3, Zfp729a, Ctbp1, Nol6, Rbm25, Kcns2, Akap1, Tmem60, Cenpp, Mrpl41, Pex1, Gm28778, Ercc6l2, Ctnnb1, Zmym2, Rnf13, Ern1, Micos13, Zfp516, Tshz1, Zfp668,
Rbm47, Cep72, Tmem150b, Mnd1, Raet1e, Commd9, Dip2a, Gtf2b, Det1, Evi2b, Romo1, Aagab, Ddx10, Pf4, Pnrc1, Ubox5, Sorcs1, Frmd4a, Thap4, Dnajc19, Elof1, Sarnp, Ebna1bp2, Bcat2, Ccdc57,
Tmc6, Tacc2, Abhd11, Ube2k, Bcl6, Pip4k2a, Arl6ip4, Cln5, Klf13, Slc48a1, Arfgef1, Katnal1, Ncdn, Atg16l2, Polm, Gabrr2, Rcbtb1, Cep85, Map3k7, Smarcd2, Tmco1, Ptma, Fndc3a, Krtap4-16, Ddx39b,
Auts2, Slc5a6, Dmap1, Dop1b, Trim63, Tmem131l, Eef2, Rnf114, Arl5b, Uchl5, Acot8, Pef1, Tmem115, Uck1, Ranbp10, Oas3, Aif1, Cenpv, Tg, Rusc2, Adra1d, Tcf7, Srsf7, Foxd2, Zbtb33,
Snai1, Tmub2, Btbd1, Abcc10, Psenen, Slc16a6, Psma1, Ptk2, Rcc1, Kcne3, Inpp5e, H1f4, Tmem140, A930002H24Rik, Rtraf, Gba1, Snap47, Carmil1, Acacb, Mtnap1, Nup62cl, Mrpl13, Disp3, Ngrn, Manba,
Atp1b1, Kcnj8, Dnajc11, Ddr1, 4933427D14Rik, Pigt, Ksr1, Tspan12, Smarca4, Timm10, Armh3, Slc37a2, Anapc11, Slc15a1, Lsp1, Zfp282, Pcx, Zfp438, Ppp6c, Sema4d, Gng10, Cct3, Elf5, Gfm2, Sphk2,
Tlcd1, Smad2, Gys1, Dctn1, Arpc1b, Idh1, Ccdc148, Stx4a, Vps37d, Cers2, Dnai7, Baz1a, Smim10l1, Trmo, Tut1, Tyw2, Gng5, Sdk2, Cstf2t, Calu, Ostf1, Traf5, Mblac2, Rfx1, Mrgpre,
Trim11, Cngb1, Uchl1, Sp2, Uba7, Foxred2, Ppil4, St13, Trim41, St6galnac3, Napg, Setd2, Rabep2, Dnai3, Tas2r134, Ddx47, Tnrc18, Trank1, Orc1, Armc8, Msl3, Prr12, Pgap3, Ap5s1, Scaf11,
Zfp715, Rfxank, Ptbp3, Kif15, D16Ertd472e, Mycn, Trbv1, Ccdc33, Phospho1, M6pr, Pdik1l, Tti2, Actn1, Ctxn2, Uvrag, Rerg, Pdcd4, Trip12, Col11a2, Slc25a40, Zfp60, Pcyt2, Atg9b, Eef1d, Actr3,
Ssbp4, Srl, Hoxa5, Plec, Rdm1, Usp48, Mga, Mob3c, Vps28, Tomm6, Commd2, Plekhg5, Arhgdia, Chmp2a, Trim21, Abca2, Sbf1, Zcchc2, Cfap20, Agpat3, Zdhhc6, Gm17655, Zfp101, Thumpd2, Prkce,
Csnk2b, Disp2, Ccnl1, Pfkl, Rpl10a, Cdk4, Srebf1, Ubr7, Dop1a, Zfp160, Tgds, Paxip1, Nckap5l, Trmt1l, St3gal5, Ndufa13, Gpam, Zfp513, Smg1, Tmem126a, Osbpl5, Atp5mc1, Slc35a3, Syk, Elac2,
Fyttd1, Pcgf2, Cd164, Vti1b, Gm10644, Btc, Clasrp, Kidins220, Serp2, Prodh, Cyp2t4, R3hdm1, Mdh2, Atp6v1f, Slk, Eloc, Angptl2, Bbs2, Sec23ip, Sirt2, Paip2b, Mepce, Gm21969, Gm28557, Wsb1,
Or52n4, Emg1, Srcap, Ntrk2, Elavl1, Ccdc18, Rdh5, Dtwd2, Fam32a, Sorbs2, Gm20431, Gas2, Trem1, Foxa2, Zswim6, Usb1, Eed, Prkx, 8030474K03Rik, Haus6, Hspa14, Hp1bp3, Cox7a2, Get1, Csk,
Tdp2, Lrrc58, Naa35, Dmac2, Safb, Limd1, A530084C06Rik, Rab6b, Haus4, Rubcn, Pcyt1a, Kcnk15, Nrxn1, Cyp2j9, Kbtbd11, Il21r, Ndufv1, Prkch, Prickle2, Smurf1, Rhot2, Snupn, Srgap2, Stxbp3, Mtch1,
Snx24, Tnfsf9, Tle1, Myo15b, Arhgap12, Coq9, Ccdc38, Micos10, Pus7, Cenpa, Dnai4, Dlx2, Xaf1, Pin1, Bbc3, Cd180, Golt1b, Plaur, B9d1, Hnrnpk, Ypel3, Cldn34c1, Prpf4, Hras, Setd5,
Fancg, Spdye4a, Prcp, Hddc2, Ywhab, Rcan3, Synj2bp, Spo11, Prdx1, Rundc3a, Wdr11, Ggct, Dtl, Actr6, Gatad2a, Gm26938, Cdhr4, Ogdh, Card11, Ppp2r3c, Tsc2, Ap4e1, Il12a, Rabif, Washc5,
Evx1, Gen1, Tlnrd1, Kcnmb4, Psma6, Pepf, Fh1, Zfp707, Snrpg, Zfp1006, Cr1l, Ldah, Cilk1, Ass1, Rflnb, Stmn1, Wfs1, Celf6, Usp8, Gtpbp6, Anapc15, Myof, Fbxo22, Atad3a, Oprk1,
Ccdc69, Paxx, Dohh, Rxylt1, Ubald1, Garre1, Sys1, Tmem106b, Chac2, Rap1b, Ube2m, Ndufaf1, Tor1b, Rbm34, Ssr3, B3gnt2, Nedd1, Cox18, Gm10384, Caml, Prnd, Qpct, Twist1, Mmadhc, Fzd6,
Pms1, Yy1, Gm27029, Emc10, Bmf, Brd8, Wdsub1, Slc33a2, Sirt7, Plekhg2, Tnfsf13b, Prickle1, Mlec, Kif1b, Adgre5, Kcnk5, Ppp1r15b, Edem2, Polr3g, Cxcr5, Ate1, Gm42791, Zfp719, Cipc, Rbp2,
Pik3cb, Cnot2, Pot1a, Pelo, Spcs3, Samsn1, Ankhd1, Adamts12, Lnpk, Sf3b6, Rb1cc1, Kdm3b, Atxn2, Prdm9, Slc25a26, Ubxn2a, Drg1, Acvr1, Limd2, Tpd52, Tcf3, Zzz3, Rbm33, Spata6, Fsip2,
Zbtb35, Ndufv3, Ikzf3, Abhd18, Tm9sf4, Usp31, Ctdnep1, Padi2, Srfbp1, Zup1, Rpl18, Pikfyve, Pink1, Glt28d2, Cox4i1, Fam222b, Fam117b, Chmp7, Foxred1, Zfp800, Pllp, Lsm2, Dram2, Fbxo24, Nipal3,
Csnk1d, Hcrtr1, Rasgrp2, Nomo1, Gid4, Klf2, Pdap1, Prkg1, Pcbp1, Etf1, Pou4f2, Nlrp1a, Ctc1, Rps18, Fbh1, Arhgef40, Syn1, Bet1, Prdm11, Bcan, Unc119b, Dicer1, Hcst, Brpf1, Cyb5d1,
Evi2a, Klrb1c, Nfe2l2, Mthfd1, Pals2, Tbr1, Efcab11, Hacd1, Coro1b, Arl5a, Tsen34, Epas1, Fancf, Ikbip, Zbtb32, Sec61a2, L2hgdh, Anxa2, Proser3, Spout1, Gprc5b, Irak1, Izumo1, Pgam1, Smu1,
Lpar1, Pex6, Ift70a1, Traip, Mthfd2l, Actl6b, Arid3b, Zc3h15, Ttyh3, Ncoa6, Rpl34, Ifit1bl1, Egln2, Iqcg, Ppp1r11, Cd19, Zw10, Tmtc2, Atxn7l3b, Rhobtb1, Parp10, Psmb4, Slc31a1, Zbtb14, Cdk5,
Kctd2, Lpin2, Polr1has, Ltv1, Pdxdc1, Pigv, Cic, Ccdc124, Ufd1, 1700028K03Rik, Atpaf2, Dock5, Hells, Ankrd1, Fbxo11, N4bp2l1, Atg4d, Mks1, Atp5f1a, Pstpip1, Mtss1, Sfswap, Mynn, Rimkla, Aurkaip1,
Ptrh2, L3hypdh, Tshz3, Zfp809, Cdkn3, Vrk1, Acbd3, Zfp882, Ndufa11, Elf2, Tfrc, Pgm2, Rps27a, Hacd3, Laptm4b, Fam47e, Sorcs2, Eif5a2, Jagn1, Spata31d1e, Bola3, Tmem151a, Slc9a5, Cebpb, Cwc22,
Ggta1, Gna15, Rwdd4a, Apeh, Usp1, Ap3s2, Virma, Mrps25, Acp2, Sertad4, Polr2f, Chadl, Itgb3, Rps27, Dennd5a, Hspb6, Aspscr1, Cnot8, Csde1, Lmntd1, Lgals8, Herc3, Rpl4, Mfsd1, Mt2,
Birc6, Ptk7, Cda, Lbhd1, Mrpl53, Wdpcp, Gnas, Eme2, Rigi, Mon1b, Lyz2, Rev1, Mphosph6, Zfp36l1, Zfp472, Supt3, Dzip3, Tma16, Shcbp1l, Cabcoco1, Cd36, Plcb1, Polq, Clybl, Pde3a,
Bcap31, Rassf8, Adam1b, Ptpn6, Or1b1, C1d, Eef1g, Tgfbr3, Stk36, Itgb4, Lgr6, Zc3h4, Dctd, Psmd5, Ilf3, Ppm1f, Lmo1, Akap9, Fzd8, Slc25a45, Sh3rf3, Bloc1s4, Ube2j2, Traf3ip3, Dhx40,
Zfp747l1, Etfbkmt, Pfdn4, Agfg2, F3, Spata6l, Map3k20, Etv4, Rala, Snrpd3, Pop1, Sim1, Aggf1, Stk4, Zbtb20, Top3a, Gmfg, Nfkbiz, Tmem68, Zfp580, Timcc, Atoh7, Abcc1, Rmi1, Chuk,
Lmo4, Slc1a4, Il18r1, Zfp236, Cnot7, H2ac12, Scly, Gp2, Traf7, Cab39, Ncoa5, Cdc37, Cep89, Hmgcr, Dcaf13, Selenok, Epb42, Gm17482, Siglech, Rtel1, Fastk, Eif4g3, Ube2i, Ifrd2, Dnaaf8,
Fam13c, Grap, Bbof1, Ddx43, Alk, Snx15, Mael, Ppp2cb, Stradb, Tsn, Marchf6, Rufy2, Trim23, Ddhd2, Tet3, Tmem109, Mterf2, Hnrnpa2b1, Rpl3, Morn1, Mctp2, Prkacb, Kif3c, Amfr, Mtco1,
Saysd1, Ccdc146, Slc20a1, Astl, Hs2st1, Rpp30, Heg1, Ap1b1, Surf2, Tmem63a, Inafm1, Zscan10, Ndufs7, Usp5, Mzf1, Srsf11, Cryba2, Ube2v2, Rbak, Ralgds, Dipk1a, Sla2, Tedc2, Kif26b, Mtarc2,
Ammecr1, Tcp11l1, Tanc2, Cd84, Ice1, Pax5, Dnah1, Ddx17, Esco1, Ears2, Top2a, Pde7a, Mertk, Isg15, Faap24, Tomm40l, Ankrd26, Cul1, Fam149b, Pdss1, Xxylt1, Entpd7, Abr, Cip2a, Mettl9,
Necap1, Pnisr, Ldlrap1, H2ac4, Nsmaf, Mybl2, Tln1, Ranbp1, Snx14, Adad2, Fibp, Mtmr10, Mrap, Mpzl3, Cln3, Rac3, Nusap1, Tfb2m, Trrap, Tmem101, Ptch1, Stk16, Zic4, Phyh, Ncf4,
Cdc25b, Tdp1, Gm10722, Hoxb4, Ptf1a, Gabpb2, Mob1b, Ptpn7, Zfp383, Maff, Nherf1, Nr3c2, Plxnb2, Cntn2, Tinf2, H2ac15, Gm8369, Tubgcp3, Pld3, Dctn5, Ube2g1, Copz1, Glb1l, Zdhhc4, Znrf2,
Slc7a5, Mef2a, Rgs19, Gm20521, Exd1, Tctn3, Rbm12b2, C8g, Wdfy3, Rab33b, Cdc5l, Bbs4, Phf21b, Gm15557, Agk, Dlk1, Cnep1r1, Rsad1, Zbtb26, Os9, Chst11, Aip, Dnlz, Zfp446, Gtpbp4,
Matr3, Chst10, Sf3b1, Crem, Ttc41, Rgs12, Eya1, Zfp771, Cfap54, Sack1g, Hnrnpa1, Ubn2, Zcchc14, Sgo2, BC035044, Exoc3, Gm10308, Tnks, Papln, Id3, Snrnp35, Cnpy3, Rnf14, H2-T22, Mak16,
Podn, Slx4ip, Dazap1, Atp5mj, Ncf2, Sdhb, Lhx1, Zfp207, Kdelr1, Cdyl2, Rps2, Rnd3, Flad1, Prdx4, Aak1, Tdrp, Arb2a, Arl1, Ccin, Zbtb11, Nup50, Gabpb1, Ctdsp2, Whr1, Hes6,
Rpl13, Arih1, Telo2, Rap2c, Thyn1, Ddx21, Gbp7, Zfp51, Tardbp, Ube4a, Phlpp1, Ccdc127, Spink10, Zfp579, Mtg1, Psmb1, Tgfb3, Enkur, Cyb5a, Mob4, Faap100, Zpr1, Dner, Ap2a2, Rpl10,
Hpn, Arpc2, Mical1, Bmp1, Mt1, Ap2s1, Lepr, Srgap3, Dzank1, Kmt5b, Rars1, Mrps22, Atp5mc2, Dnpep, Parp2, Ralgps1, Tfdp2, Rptor, Lxn, B3gnt5, Rab5c, Spaca6, Vps53, Necab2, Wdr5,
Kdsr, Gapdh, Obi1, Lemd2, Snrnp48, Fam114a2, Blk, Ccdc86, Abcc9, Rrp9, P2ry13, Cryl1, Zfp936, Med17, Epb41l4a, Cyp2w1, 4933424G06Rik, Nolc1, Myl12a, Zc3h18, Lsg1, Usp21, Cfap61, Ca11, Gldc,
Nt5c2, Itpr2, Casp7, Fam20b, Il16, Dph7, Kmt5c, Tns1, Srcin1, Hspbp1, Fbxo10, Psmd11, Ndufa12, Insr, Spmip7, Ccdc97, Adprh, Nid2, Ddx51, Oard1, Arfip2, Amotl2, Adamts7, Ccdc14, Tbc1d19,
Nap1l5, Zfr, Zdhhc23, Cpm, Hyal3, Trappc14, Timm8a1, Nlrp1b, Zfp865, Trappc13, Entrep3, Erh, Zc3h12a, Brdt, Zbtb12, Luc7l2, Slc39a3, Rspry1, Pum1, Rcan1, Itga9, Nr4a1, Dhx32, Sae1, Zfp113,
Cdc20, Pik3c2b, Ube2g2, Tyw5, Lbr, Borcs8, Mis12, Gosr2, Entpd1, Cop1, Chsy3, Mcee, Mocs1, Pom121, Atp6v0a1, Txndc17, Tomm40, Numa1, Seh1l, Tubgcp5, Atp5if1, Wsb2, Papola, Enoph1, Mrpl3,
Dcaf12, Dnmbp, Mterf3, Ccng1, Wdr43, Serac1, Abcg3, Clec2l, Elp2, Hook3, Tiparp, Miox, Polr3b, Dcbld2, Lig1, Notum, Dph5, Gm10720, Rpl31, Tgfb1, Epb41l4b, Trgv7, Kcnk6, Slc25a1, Trpm8,
Pkib, Suz12, Ccr5, Rbpj, Cacnb2, Slc9a2, Rac1, Smarcb1, Heatr1, Pbld2, Tefm, Wdr82, Fastkd1, Dtx3l, Slc47a2, Sod1, Hyls1, Gpr88, Rarg, Ppip5k1, E2f8, Lrch1, Skic3, Lhx5, S100a5,
Mns1, H2ax, Ost4, Tbccd1, Adamts9, Necap2, Xkr5, Tmem82, Gm20695, Auh, Fundc2, Ramacl, Mast1, Nfkb2, Zfp456, Casq2, Gm42878, Fam220a, Poldip3, Neu3, Chtf8, Xrcc6, Pusl1, Cdk14, Trpm5,
Fam161a, Uqcrc1, Cyyr1, Pmepa1, Atp2c1, Mxd3, Arl6ip6, Fam168b, Slc2a7, Cdk5rap3, Ska3, Cib1, Smim30, Gfer, Cib4, Dip2c, Gas2l2, Abcf1, Egr2, Gtf3c4, Armc7, Septin1, Rint1, BC051142, Dbt,
Plcb2, Slc7a15, Ptgs2, Wdr1, Ppib, Ankrd10, Ppp1r9b, Tsnaxip1, Eef2k, Pcdh7, Ola1, Tamm41, Borcs5, Acat2, Lef1, Stoml1, Esrrg, Igfbp4, Rpap1, Faf2, Hps6, Gdf6, Dgat2, Defb34, Cplx3,
Csta1, Prmt7, Mlkl, Desi2, Mmab, Dync1li1, Rpf1, Snrpe, Ddah2, Slc25a53, Pkm, Slc38a10, Nav3, Caap1, Acyp1, H2-DMb2, Arhgap30, Tomm22, Nras, Ush1g, Zbtb48, Cds1, Ppp1r36, Arhgap28, Rnasel,
Dbr1, Mrps33, Triobp, Zranb2, Ndrg3, Als2, Plcl2, Ccdc174, Zfx, Calcoco1, Ccnc, Adam15, Cdc20b, Ccdc191, Obsl1, Zfp180, Lhfpl2, Dhtkd1, Taco1, Cap1, Rbm22, Urb1, Tent4a, Nsrp1, Mapkbp1,
Pfn4, Tfap2c, Ubash3a, Tmc5, Arhgef6, Mark2, 4933427D06Rik, Cnksr3, Ap1ar, Trim30d, Scara5, Zfp619, Trmt61a, Dnase2a, Il17ra, Zfp691, Kif16b, Zfp46, Hapln2, Vezt, Abhd4, Pcdhgc5, Dus1l, Sdccag8, Polr3f
